Disease: melanoma (part 2 of 3)
Species: Homo sapiens
Database: Rat Genome Database disease ontology annotations
Description: A cell type cancer that has material basis in abnormally proliferating cells derives from melanocytes which are found in skin, the bowel and the eye.
Identifier: DOID:1909
Synonyms: Malignant Melanoma; malignant melanomas; Malignant Melanoma, Somatic; melanomas; naevocarcinoma
Parent terms: is a cell type cancer; is a Nevi and Melanomas
Child terms with annotated genes: melanoma and neural system tumor syndrome (1); amelanotic melanoma (1); uveal melanoma (831); familial melanoma (18); skin melanoma (61); Skin/Hair/Eye Pigmentation, Variation In, 3 (1); Experimental Melanoma (23); Melanoma-Pancreatic Cancer Syndrome (1)
Further genes annotated only to more specific terms: 423
Evidence codes: EXP inferred from experiment; IAGP association of genotype and phenotype; IDA direct assay; IEA electronic annotation; IEP expression pattern; IMP mutant phenotype; ISO sequence orthology; ISS sequence or structural similarity; TAS traceable author statement

Genes annotated directly, continued:
- RAI1 (retinoic acid induced 1): EXP from CTD PMID:22535842; IAGP from ClinVar
- RAP1GAP: EXP from CTD PMID:19147557; IEP PMID:19147557
- RASA2: EXP from CTD PMID:26214590; IAGP from ClinVar
- RAX: EXP from CTD PMID:16778180
- RBCK1: IAGP from ClinVar PMID:17576681
- REC8: EXP from CTD PMID:16778180
- RET: IAGP from ClinVar; IAGP from ClinVar PMID:25741868
- RETREG1: IAGP from ClinVar PMID:25741868
- RFX6: EXP from CTD PMID:22535842
- RHOB (ras homolog family member B): ISO PMID:12606940
- RIGI: IAGP from ClinVar PMID:25741868
- RIN1 (Ras and Rab interactor 1): EXP from CTD PMID:22535842; IAGP from ClinVar
- RLIM (ring finger protein, LIM domain interacting): IAGP from ClinVar; IAGP from ClinVar PMID:25741868
- RNASEH1: IAGP from ClinVar; IAGP from ClinVar PMID:25741868
- RNASEH2C: IAGP from ClinVar PMID:25500883
- RNASET2: IAGP from ClinVar; IMP PMID:27014725
- ROS1 (ROS proto-oncogene 1, receptor tyrosine kinase): EXP from CTD PMID:22535842
- RPGR: IAGP from ClinVar PMID:24033266
- RPGRIP1L: IAGP from ClinVar PMID:18414213
- RPP38: EXP from CTD PMID:22535842
- RPS3: EXP from CTD PMID:22535842; IAGP from ClinVar
- RTEL1: IAGP PMID:25231748
- RUBCN: IAGP from ClinVar; IAGP from ClinVar PMID:25741868
- RYR1: IAGP from ClinVar; IAGP from ClinVar PMID:28492532
- RYR2: IAGP from ClinVar; IAGP from ClinVar PMID:25741868
- S100A4: EXP from CTD PMID:29179997
- S1PR2: IAGP from ClinVar PMID:28492532
- SAC3D1: EXP from CTD PMID:22535842
- SBDS: IAGP from ClinVar PMID:25741868
- SBF2: IAGP from ClinVar; IAGP from ClinVar PMID:28492532
- SCARB1: IAGP from ClinVar; IAGP from ClinVar PMID:25741868
- SCN10A: IAGP from ClinVar PMID:25741868
- SCN1B: IAGP from ClinVar PMID:17576681
- SDHB: IAGP from ClinVar PMID:16258955
- SDHD: EXP from CTD PMID:25261935
- SEC24D: IAGP from ClinVar; IAGP from ClinVar PMID:25741868
- SEMA3E: IAGP from ClinVar; IAGP from ClinVar PMID:25741868
- SEPTIN9: IAGP from ClinVar; IAGP from ClinVar PMID:25741868
- SERPINB6: IAGP from ClinVar; IAGP from ClinVar PMID:20451170
- SETDB1: EXP from CTD PMID:21983785; IAGP from ClinVar | severity, IEP PMID:24673285
- SF1: EXP from CTD PMID:22535842; IAGP from ClinVar
- SH3BP2 (SH3 domain binding protein 2): IAGP from ClinVar PMID:28492532
- SIPA1: EXP from CTD PMID:22535842; IAGP from ClinVar
- SLC15A2 (solute carrier family 15 member 2): EXP from CTD PMID:22842228; IAGP from ClinVar
- SLC17A5: EXP from CTD PMID:21499247
- SLC25A45: EXP from CTD PMID:22535842
- SLC35G2: EXP from CTD PMID:16778180
- SLC39A12: EXP from CTD PMID:22535842; IAGP from ClinVar
- SLC45A2: EXP from CTD PMID:18563784
- SLC5A5 (solute carrier family 5 member 5): EXP from CTD PMID:12489024
- SLC6A11: EXP from CTD PMID:21499247; IAGP from ClinVar
- SLX4: IAGP from ClinVar; IAGP from ClinVar PMID:17576681
- SOCS1: ameliorates, ISO PMID:19469017
- SOD2: IEP PMID:8541726
- SOX2: disease progression, IEP PMID:21410764
- SPATA7: IAGP from ClinVar; IAGP from ClinVar PMID:25741868
- SPG11: IAGP from ClinVar PMID:19466474
- SPG7: IAGP from ClinVar PMID:16534102
- SPTAN1: IAGP from ClinVar; IAGP from ClinVar PMID:25741868
- SPTB: IAGP from ClinVar PMID:25741868
- SPTBN2: IAGP from ClinVar PMID:25741868
- SQSTM1: IAGP from ClinVar PMID:28492532
- STIP1: EXP from CTD PMID:22535842
- STK11: IAGP from ClinVar; IAGP from ClinVar PMID:10208439; IAGP from ClinVar PMID:11668633; 5 more
- STN1: IAGP PMID:25231748
- STX17: EXP from CTD PMID:18641652
- SUCLG2: IAGP from ClinVar; IAGP from ClinVar PMID:17576681
- SURF1: IAGP from ClinVar PMID:10558868
- SUZ12: EXP from CTD PMID:25119042; IAGP from ClinVar
- SYK: EXP from CTD PMID:17145863; IAGP from ClinVar
- SYNE1: IAGP from ClinVar; IAGP from ClinVar PMID:25401298
- SYT4: EXP from CTD PMID:21499247
- TALDO1 (transaldolase 1): IAGP from ClinVar PMID:25741868
- TAS2R60: EXP from CTD PMID:21499247
- TCF3: IAGP from ClinVar; IAGP from ClinVar PMID:17576681
- TCN2: IAGP from ClinVar PMID:25741868
- TERC: IAGP PMID:25231748; IEP PMID:14654933
- TERT: EXP from CTD PMID:20856939; IAGP PMID:25231748; IEP PMID:14654933
- TFPI2: EXP from CTD PMID:17372906
- TLK2: IAGP from ClinVar PMID:25741868
- TLR4: EXP from CTD PMID:22842228; IAGP from ClinVar; IAGP PMID:22552381
- TLR7: IAGP from ClinVar PMID:25741868
- TMEM126A: IAGP from ClinVar PMID:28492532
- TMEM132B: EXP from CTD PMID:21499247; IAGP from ClinVar
- TMEM67: IAGP from ClinVar; IAGP from ClinVar PMID:18327255
- TNC: EXP from CTD PMID:22842228; IAGP from ClinVar
- TNF: EXP from CTD PMID:10379864
- TNFRSF19: EXP from CTD PMID:17187358; IAGP from ClinVar
- TNS2: IAGP from ClinVar; IAGP from ClinVar PMID:28492532
- TP53: EXP from CTD PMID:17210701; IAGP from ClinVar; IAGP PMID:23568549; 1 more
- TP53BP2: IAGP from ClinVar; IAGP from ClinVar PMID:28492532
- TPO: IAGP from ClinVar PMID:11061528
- TRIOBP: IAGP from ClinVar; IAGP from ClinVar PMID:25741868
- TRIP11 (thyroid hormone receptor interactor 11): IAGP from ClinVar PMID:25741868
- TRRAP: EXP from CTD PMID:21499247; IAGP from ClinVar
- TSC2: IAGP from ClinVar; IAGP from ClinVar PMID:21309039
- TSPYL4: EXP from CTD PMID:22535842
- TYR (tyrosinase): EXP from CTD PMID:18488027; IDA PMID:22834951 | disease progression, IEP PMID:8609659
- TYRP1: EXP from CTD PMID:26640592
- UBAP1: IAGP from ClinVar; IAGP from ClinVar PMID:25741868
- UBR4: IAGP from ClinVar; IAGP from ClinVar PMID:25741868
- UGT2B10: EXP from CTD PMID:21499247
- USP18: IAGP from ClinVar PMID:25741868
- USP6NL: EXP from CTD PMID:22535842; IAGP from ClinVar
- UTP4: IAGP from ClinVar PMID:28492532
- VDR: disease progression, IAGP PMID:10690530 | severity, IAGP PMID:19105801
- VEGFA: disease progression, IEP PMID:12946796
- VEGFC: EXP from CTD PMID:17562445
- VGLL2: EXP from CTD PMID:22535842
- VLDLR: IAGP from ClinVar PMID:25741868
- VPS33B (VPS33B late endosome and lysosome associated): IAGP from ClinVar; IAGP from ClinVar PMID:25741868
- VPS45: IAGP from ClinVar PMID:25741868
- WASHC5: IAGP from ClinVar; IAGP from ClinVar PMID:25741868
- WDR74: EXP from CTD PMID:22535842
- WFDC1: EXP from CTD PMID:17145863
- WNK4: IAGP from ClinVar PMID:25741868
- XRCC3: EXP from CTD PMID:11059748; IEA from GAD PMID:15118671
- ZFHX3: IAGP from ClinVar PMID:25741868
- ZFYVE27: IAGP from ClinVar; IAGP from ClinVar PMID:16826525
- ZNF268: IAGP from ClinVar PMID:25741868
- ZNF438: EXP from CTD PMID:22535842
- ZNF831: EXP from CTD PMID:21499247; IAGP from ClinVar

Genes annotated directly: IAGP from ClinVar (4916):
A4GNT, AACS, AADAT, AAMP, AARS1, AASDH, AASS, ABCA1, ABCA12, ABCA13, ABCA2, ABCA3, ABCA5, ABCA6, ABCA7, ABCA8, ABCB1, ABCB4, ABCB9, ABCC1, ABCC10, ABCC11, ABCC12, ABCC3, ABCC4,
ABCC5, ABCC8, ABCC9, ABCD2, ABCF1, ABCF3, ABCG1, ABCG2, ABHD11, ABHD17A, ABHD18, ABI1, ABI3, ABI3BP, ABL1, ABLIM2, ABLIM3, ABRAXAS2, ABTB1, ABTB2, ACAA1, ACACA, ACACB, ACAD10, ACAD8,
ACAD9, ACADSB, ACAN, ACAP1, ACAP3, ACCS, ACCSL, ACE, ACE2, ACKR2, ACO1, ACOT11, ACOT8, ACOX2, ACP1, ACP6, ACSBG1, ACSL1, ACSL3, ACSL4, ACSM5, ACSS2, ACSS3, ACTB, ACTL6A,
ACTL8, ACTN1, ACTN2, ACTR3B, ACTR5, ACTR8, ACVR1, ACY3, ADA2, ADAM10, ADAM12, ADAM19, ADAM21, ADAM22, ADAM23, ADAM32, ADAM8, ADAMTS12, ADAMTS13, ADAMTS17, ADAMTS19, ADAMTS3, ADAMTS7, ADAMTSL1, ADAMTSL3,
ADAMTSL5, ADAP2, ADARB1, ADCK5, ADCY1, ADCY2, ADCY4, ADCY7, ADD1, ADD2, ADD3, ADGRB1, ADGRD1, ADGRE1, ADGRE2, ADGRE3, ADGRE5, ADGRG4, ADGRG5, ADGRG6, ADGRL3, ADH5, ADH7, ADIPOR1, ADISSP,
ADM, ADPGK, ADRM1, ADSL, ADSS2, AFAP1, AFDN, AFF1, AFF2, AFF3, AGA, AGBL2, AGL, AGMAT, AGMO, AGO1, AGO2, AGO3, AGO4, AGPS, AGT, AGTPBP1, AGTRAP, AHCYL1, AHCYL2,
AHI1, AHNAK, AHNAK2, AHSA1, AIFM2, AIFM3, AIG1, AK4, AK5, AK7, AK8, AK9, AKAP1, AKAP11, AKAP13, AKAP3, AKAP6, AKAP8, AKNAD1, AKR1A1, AKR1D1, AKR7L, AKT1S1, AKT3, ALAS1,
ALAS2, ALB, ALDH16A1, ALDH1L1, ALDH1L2, ALDH3A1, ALDH3B2, ALDH5A1, ALDH9A1, ALDOC, ALG1, ALG12, ALG13, ALG5, ALG6, ALK, ALKBH2, ALKBH3, ALLC, ALMS1, ALOX5, ALPK2, ALPK3, ALX3, AMBN,
AMBP, AMBRA1, AMER1, AMFR, AMMECR1, AMMECR1L, AMPH, ANAPC1, ANAPC16, ANAPC4, ANGPTL4, ANGPTL6, ANK1, ANK2, ANK3, ANKDD1A, ANKFN1, ANKFY1, ANKIB1, ANKMY1, ANKRA2, ANKRD12, ANKRD17, ANKRD22, ANKRD30B,
ANKRD36B, ANKRD42, ANKRD45, ANKRD52, ANKRD55, ANKRD6, ANKS1A, ANKS1B, ANKS6, ANKZF1, ANLN, ANO1, ANO2, ANO9, ANOS1, ANP32E, ANTXR1, ANTXR2, ANXA1, ANXA11, ANXA2, ANXA4, ANXA5, ANXA6, ANXA9,
AOC2, AP1B1, AP1G1, AP2A1, AP2B1, AP3B1, AP3D1, AP3M2, AP3S1, AP4M1, APBA1, APBA2, APBA3, APBB1, APBB2, APEH, APEX2, APH1B, API5, APIP, APLF, APMAP, APOBEC2, APOBEC3D, APOBEC3F,
APOBR, APOC1, APOL2, APOO, APPBP2, APPL1, APRT, APTX, ARAF, ARAP1, ARAP2, AREL1, ARF5, ARFGAP1, ARFGAP3, ARFGEF1, ARFGEF2, ARFGEF3, ARFIP1, ARFIP2, ARHGAP1, ARHGAP10, ARHGAP12, ARHGAP17, ARHGAP18,
ARHGAP21, ARHGAP22, ARHGAP24, ARHGAP26, ARHGAP27, ARHGAP29, ARHGAP30, ARHGAP32, ARHGAP35, ARHGAP39, ARHGAP4, ARHGAP9, ARHGEF1, ARHGEF10, ARHGEF10L, ARHGEF11, ARHGEF12, ARHGEF17, ARHGEF18, ARHGEF2, ARHGEF25, ARHGEF26, ARHGEF4, ARHGEF40, ARHGEF6,
ARHGEF7, ARID1A, ARID1B, ARID2, ARID3A, ARID4A, ARID5B, ARIH2, ARL11, ARMC10, ARMC12, ARMC2, ARMC5, ARMC6, ARMC8, ARMC9, ARMCX3, ARNT2, ARPC1B, ARPP19, ARRB2, ARRDC2, ARSA, ARSB, ARSG,
ARSI, ARSK, ARSL, ART3, ARVCF, ASAP2, ASAP3, ASB1, ASB15, ASB17, ASB2, ASCC1, ASCC2, ASCC3, ASH1L, ASIC2, ASIC3, ASMTL, ASPH, ASPHD2, ASPM, ASPSCR1, ASRGL1, ASTL, ASTN1,
ASTN2, ATAD2, ATF6, ATF7IP, ATG16L1, ATG2A, ATG2B, ATG3, ATG4B, ATG4C, ATG4D, ATG7, ATG9A, ATL2, ATMIN, ATN1, ATOSA, ATOSB, ATOX1, ATP10A, ATP10B, ATP10D, ATP11C, ATP1A1, ATP2A1,
ATP2B1, ATP2B2, ATP2B3, ATP5F1A, ATP5F1B, ATP5MC2, ATP5PB, ATP5PF, ATP6AP1, ATP6AP2, ATP6V0A4, ATP6V0B, ATP6V1C1, ATP6V1H, ATP7B, ATP8A1, ATP8B2, ATP8B4, ATP9A, ATP9B, ATR, ATRNL1, ATXN1, ATXN2, ATXN2L,
ATXN7, AUP1, AXDND1, AXIN1, AXL, AZIN2, B2M, B3GNT4, B4GALNT1, B4GALNT3, B4GALNT4, B4GALT2, BAAT, BACE1, BACE2, BACH2, BAHCC1, BAIAP2, BAIAP2L2, BAIAP3, BAK1, BANF2, BANK1, BANP, BARD1,
BARHL1, BAZ1A, BAZ1B, BAZ2A, BBC3, BBS4, BBS7, BBS9, BCAR1, BCAR3, BCAS3, BCAT1, BCAT2, BCL2L14, BCL7A, BCL7B, BCLAF1, BCO1, BCO2, BDP1, BEND2, BEND3, BEND4, BICD1, BICD2,
BIK, BIN3, BIRC3, BIRC6, BLM, BLMH, BLTP1, BLTP2, BLTP3A, BLZF1, BMF, BMP1, BMP2, BMP6, BMP7, BMPR1B, BMS1, BMX, BNC2, BOC, BOD1L1, BOLL, BOP1, BORA, BPIFB2,
BPNT1, BPTF, BRAT1, BRD1, BRD8, BRD9, BRF1, BRMS1, BRMS1L, BRPF3, BRSK1, BRSK2, BRWD1, BRWD3, BSDC1, BST1, BTAF1, BTBD2, BTBD8, BTBD9, BTF3, BTG4, BTN3A2, BTN3A3, BTRC,
BUB1, BUD13, BUD23, C10orf88, C11orf42, C12orf42, C12orf56, C16orf46, C19orf44, C19orf53, C1orf159, C1orf162, C1RL, C2, C21orf91, C2CD2, C2CD2L, C2CD3, C2CD5, C6orf58, C6orf89, C7, C7orf33, C8orf58, C9orf40,
CA10, CA14, CA7, CA9, CAB39L, CABIN1, CABLES1, CABP1, CABP7, CACFD1, CACHD1, CACNA1B, CACNA1D, CACNA1F, CACNA1I, CACNA2D3, CACNA2D4, CACNB1, CACNB3, CACNG7, CACTIN, CACUL1, CAD, CADM1, CADPS,
CADPS2, CAGE1, CALCOCO1, CALR, CALU, CAMK1D, CAMK1G, CAMK2D, CAMKK1, CAMSAP1, CAMTA2, CAND2, CAP1, CAPG, CAPN10, CAPN12, CAPN3, CAPN5, CAPN7, CAPRIN1, CAPRIN2, CAPZA2, CARD10, CARD11, CARF,
CARMIL1, CARMIL2, CARNS1, CARS1, CARS2, CASC3, CASK, CASKIN2, CASP6, CASP7, CASQ2, CASS4, CAST, CASZ1, CATSPERT, CAVIN4, CBFA2T2, CBL, CBLB, CBLC, CBX4, CBX5, CBX6, CC2D1B, CCAR1,
CCDC102B, CCDC106, CCDC12, CCDC125, CCDC136, CCDC142, CCDC146, CCDC15, CCDC159, CCDC17, CCDC170, CCDC171, CCDC178, CCDC181, CCDC191, CCDC3, CCDC30, CCDC32, CCDC42, CCDC47, CCDC62, CCDC69, CCDC7, CCDC80, CCDC81,
CCDC88A, CCDC91, CCDC92, CCDC93, CCDC9B, CCHCR1, CCL13, CCN1, CCNA1, CCNA2, CCNE1, CCNE2, CCNG2, CCNI2, CCNK, CCNL1, CCNQ, CCNT2, CCR2, CCR7, CCSER1, CCSER2, CCT2, CCT3, CCT6A,
CD109, CD160, CD163, CD1D, CD1E, CD200, CD209, CD22, CD276, CD300A, CD300C, CD300LB, CD36, CD4, CD44, CD48, CD58, CD63, CD70, CD74, CD79A, CD81, CD86, CDADC1, CDC123,
CDC14B, CDC25A, CDC25B, CDC27, CDC37L1, CDC42BPA, CDC42SE2, CDC45, CDC50A, CDC5L, CDC6, CDC7, CDCA2, CDCA5, CDCA7, CDCA7L, CDCA8, CDCP1, CDH1, CDH17, CDH18, CDH19, CDH2, CDH23, CDH24,
CDH4, CDH5, CDH6, CDH7, CDH8, CDHR2, CDHR3, CDK10, CDK11B, CDK12, CDK13, CDK14, CDK17, CDK18, CDK19, CDK20, CDK5RAP2, CDK5RAP3, CDK8, CDKL2, CDKL5, CDKN2AIP, CDO1, CDON, CDT1,
CDV3, CECR2, CELA3A, CELF1, CELF3, CELSR1, CELSR2, CELSR3, CEMIP2, CENATAC, CENPC, CENPE, CENPH, CENPI, CENPL, CENPO, CENPQ, CENPX, CEP112, CEP120, CEP170, CEP192, CEP250, CEP350, CEP41,
CEP68, CEP70, CEP89, CEP95, CEP97, CERCAM, CERK, CERS2, CERS6, CERT1, CES1, CES2, CES4A, CES5A, CETP, CFAP206, CFAP46, CFAP58, CFAP61, CFAP77, CFAP92, CFAP97, CFB, CFHR1, CFHR3,
CFI, CFL1, CGB3, CGNL1, CHAC1, CHAF1A, CHAMP1, CHCHD2, CHCHD3, CHCHD5, CHD1, CHD2, CHD3, CHD4, CHD7, CHD8, CHD9, CHFR, CHI3L2, CHID1, CHKA, CHL1, CHLSN, CHMP2B, CHMP7,
CHODL, CHP2, CHPF2, CHRNA3, CHRNB1, CHRNB3, CHST1, CHST15, CHST4, CHST7, CHTOP, CHUK, CIC, CILK1, CIMAP1D, CIRBP, CIRSR, CIT, CKAP2L, CKB, CLASP2, CLASRP, CLCN5, CLCN7, CLCNKA,
CLEC10A, CLEC16A, CLEC17A, CLEC18B, CLEC2B, CLEC4E, CLEC4F, CLEC7A, CLIC1, CLIC3, CLIP1, CLIP2, CLIP4, CLK1, CLK3, CLK4, CLMN, CLN3, CLP1, CLPB, CLPTM1, CLPTM1L, CLPX, CLSTN1, CLSTN3,
CLTC, CLUH, CMIP, CMKLR1, CMTM5, CMTM6, CMTM7, CMYA5, CNBD1, CNDP1, CNGB1, CNKSR1, CNKSR2, CNKSR3, CNNM2, CNOT1, CNOT10, CNOT2, CNOT3, CNOT4, CNOT6L, CNOT9, CNR1, CNTLN, CNTN2,
CNTN3, CNTN4, CNTN5, CNTN6, CNTNAP2, CNTNAP3, CNTNAP4, CNTNAP5, COA8, COBL, COG4, COG5, COL11A2, COL12A1, COL13A1, COL14A1, COL15A1, COL16A1, COL17A1, COL18A1, COL19A1, COL1A1, COL22A1, COL23A1, COL24A1,
COL25A1, COL27A1, COL28A1, COL4A2, COL4A5, COL4A6, COL5A1, COL5A2, COL5A3, COL6A3, COL6A6, COL9A1, COL9A3, COLGALT2, COMMD10, COMMD4, COMMD8, COPA, COPB1, COPG1, COPG2, COPS3, COPS6, COQ3, COQ5,
COQ8A, COQ8B, CORO1A, CORO1B, COTL1, COX11, COX7A2, COX7C, CPA3, CPAP, CPEB1, CPED1, CPNE1, CPNE2, CPNE5, CPNE9, CPS1, CPSF1, CPSF3, CPSF6, CPSF7, CPVL, CPXM1, CPZ, CR1,
CR1L, CR2, CRACD, CRB1, CREB3, CREB3L2, CREB5, CREBBP, CREBRF, CREBZF, CRELD2, CRLF1, CRNKL1, CROCC, CRPPA, CRTC1, CRY1, CRYAB, CRYM, CRYZL1, CSAD, CSDE1, CSE1L, CSF1R, CSF2RA,
CSF2RB, CSF3R, CSGALNACT1, CSGALNACT2, CSK, CSMD1, CSMD2, CSMD3, CSNK1A1, CSNK1D, CSNK2B, CSPG4, CSRP2, CSTF3, CSTPP1, CT45A5, CTBP2, CTDP1, CTDSPL2, CTNNA1, CTNNA2, CTNNBIP1, CTNNBL1, CTNS, CTSB,
CTSC, CTSF, CTSH, CTSK, CTSV, CTTNBP2, CUEDC2, CUL1, CUL2, CUL4A, CUL4B, CUL5, CUL9, CUTC, CUX1, CWC22, CWC27, CWF19L2, CXADR, CXCL16, CYB5B, CYB5R2, CYB5R5, CYBA, CYBB,
CYFIP1, CYFIP2, CYP26C1, CYP27B1, CYP2C18, CYP2J2, CYP39A1, CYP3A43, CYP4V2, CYREN, CYTH2, CYTH3, CYTL1, CZIB, DAAM2, DAB2, DAB2IP, DAD1, DAGLA, DALRD3, DAO, DAPK1, DAPP1, DARS2, DAXX,
DAZAP1, DBF4B, DCAF11, DCAF13, DCAF5, DCAF6, DCAF7, DCDC2B, DCHS1, DCLK2, DCLK3, DCP1B, DCPS, DCTN1, DCTN4, DCUN1D1, DDB1, DDB2, DDHD1, DDHD2, DDIAS, DDO, DDOST, DDX10, DDX11,
DDX20, DDX21, DDX24, DDX27, DDX31, DDX39A, DDX3X, DDX3Y, DDX41, DDX42, DDX43, DDX46, DDX5, DDX50, DDX55, DDX6, DDX60, DDX60L, DEAF1, DECR1, DECR2, DEF6, DEF8, DEFA6, DELE1,
DENND11, DENND1A, DENND1C, DENND2B, DENND2C, DENND2D, DENND3, DENND4A, DENND4B, DENND4C, DENND5A, DENND6A, DEPDC4, DESI2, DFFB, DGAT2L6, DGCR2, DGCR5, DGCR6L, DGCR8, DGKD, DGKG, DGKI, DGKZ, DHODH,
DHRS11, DHRS2, DHRS3, DHRS4, DHRSX, DHX16, DHX30, DHX34, DHX36, DHX37, DHX57, DHX9, DIAPH2, DIAPH3, DIDO1, DIP2A, DIP2B, DIP2C, DIPK1B, DIS3L, DIS3L2, DISP2, DIXDC1, DKK3, DLG1,
DLG4, DLG5, DLGAP1, DLGAP3, DLGAP4, DLL3, DLX4, DLX5, DMAC2L, DMAP1, DMRT1, DMRT3, DMTF1, DMTN, DMWD, DMXL1, DNAAF1, DNAAF11, DNAAF9, DNAH1, DNAH11, DNAH12, DNAH14, DNAH17, DNAH2,
DNAH3, DNAH5, DNAH7, DNAH9, DNAI1, DNAJA3, DNAJB12, DNAJB4, DNAJC10, DNAJC13, DNAJC16, DNAJC5B, DNAJC6, DNALI1, DNASE1L1, DNASE1L3, DNER, DNHD1, DNM1, DNM1L, DNM2, DNM3, DNMBP, DNMT3L, DNPH1,
DNTTIP2, DOCK1, DOCK10, DOCK11, DOCK2, DOCK3, DOCK5, DOCK6, DOCK7, DOCK8, DOCK9, DOK6, DOK7, DOP1A, DOP1B, DOT1L, DPF2, DPF3, DPH2, DPM2, DPP10, DPP3, DPP4, DPP7, DPP8,
DPP9, DPPA2, DPY19L4, DQX1, DRAM1, DRAM2, DRC1, DRC3, DRC4, DRC7, DRG1, DROSHA, DSC3, DSCAM, DSE, DSTYK, DTD1, DTX1, DUOX1, DUS1L, DUSP10, DUSP11, DUSP15, DUT, DYDC1,
DYM, DYNC1H1, DYNC1I1, DYNC1I2, DYNC2H1, DYNC2I1, DYNC2LI1, DYNLRB1, DYSF, DZANK1, DZIP1, DZIP3, E2F3, E2F4, E4F1, EAF1, EAPP, EBF1, EBF3, EBNA1BP2, EBP, EBPL, ECE1, ECH1, ECM1,
ECPAS, ECT2, ECT2L, EDC4, EDEM1, EDEM3, EEA1, EEF1A2, EEF1AKMT3, EEFSEC, EFCAB13, EFCAB5, EFCAB6, EFEMP2, EFS, EFTUD2, EGFLAM, EHBP1, EHD2, EHD4, EIF2AK1, EIF2AK3, EIF2AK4, EIF2B2, EIF2B5,
EIF3A, EIF3E, EIF3H, EIF3K, EIF4A2, EIF4B, EIF4G3, EIF5B, EIF6, ELAPOR2, ELAVL1, ELAVL4, ELF2, ELL3, ELMO1, ELMO2, ELMO3, ELMOD3, ELOB, ELOVL4, ELOVL5, ELP2, ELP6, EMB, EMC10,
EMC3, EMC4, EMID1, EML3, ENO2, ENO3, ENOX1, ENTHD1, ENTPD5, ENTPD6, ENTREP1, ENTREP3, EPAS1, EPB41L1, EPB41L3, EPC1, EPC2, EPG5, EPHA10, EPHA6, EPHB1, EPHB2, EPHB3, EPHX1, EPHX2,
EPS15, EPS15L1, ERBB2, ERC1, ERCC3, ERCC4, ERCC6L2, ERG28, ERH, ERI1, ERMAP, ERN1, ERP44, ESF1, ESPL1, ESPN, ESS2, ESYT1, ESYT2, ETFA, ETS1, ETV5, ETV7, EVC2, EVI5,
EXD1, EXOC3, EXOC3L2, EXOC3L4, EXOC4, EXOC6, EXOC6B, EXOC7, EXOSC10, EXOSC8, EXT2, EXTL1, EYA1, F13A1, F2R, F8, FAABTP, FAAP100, FAAP24, FADS1, FADS2, FADS3, FAF1, FAH, FAHD1,
FAM114A1, FAM117A, FAM120A, FAM120C, FAM124A, FAM133A, FAM135A, FAM135B, FAM13A, FAM13B, FAM13C, FAM149A, FAM151B, FAM162A, FAM177A1, FAM184A, FAM193A, FAM20A, FAM222B, FAM229B, FAM234A, FAM32A, FAM3C, FAM91A1, FAM9B,
FANCB, FANCG, FANCI, FANCM, FANK1, FAP, FAR2, FARP1, FARP2, FARS2, FASTK, FASTKD1, FASTKD4, FAT1, FAT3, FBF1, FBLN7, FBN2, FBN3, FBRS, FBXL16, FBXL19, FBXL2, FBXL22, FBXL6,
FBXO10, FBXO17, FBXO25, FBXO3, FBXO31, FBXO32, FBXO38, FBXO47, FBXO7, FBXO9, FBXW8, FCAMR, FCGBP, FCGRT, FCHSD1, FCHSD2, FCRL5, FCRL6, FCRLB, FDCSP, FDPS, FDXACB1, FER, FER1L6, FES,
FGD2, FGD6, FGF12, FGFR1, FGFR4, FGFRL1, FGGY, FH, FHIP1B, FHIP2B, FHOD1, FHOD3, FIGN, FIGNL1, FILIP1, FIRRM, FKBP11, FKBP15, FLACC1, FLI1, FLII, FLNA, FLNB, FLOT1, FLT3,
FLT4, FLVCR1, FLVCR2, FMN1, FMNL2, FMNL3, FMO1, FMO4, FMR1, FN1, FNBP4, FNDC11, FNDC3A, FNDC3B, FNDC4, FNIP1, FNIP2, FNTA, FOCAD, FOXJ2, FOXM1, FOXP1, FOXP2, FOXP3, FOXRED2,
FRA10AC1, FREM1, FREM2, FRG1, FRMD3, FRMD4B, FRMD5, FRMD6, FRMPD1, FRMPD4, FRY, FRYL, FSCN3, FSD2, FSHR, FSIP1, FSIP2, FSTL5, FTCD, FTSJ1, FTSJ3, FUBP1, FUBP3, FUCA1, FUS,
FUT3, FUT8, FXR1, FXYD3, FYCO1, FYN, FYTTD1, FZD3, FZD6, FZR1, G2E3, G3BP2, G6PC3, GABPB1, GABRA2, GABRA3, GABRB2, GABRB3, GABRG3, GAK, GALC, GALE, GALK1, GALM, GALNT10,
GALNT15, GALNT16, GALNT17, GALNT2, GALT, GAMT, GANC, GAPDH, GARRE1, GAS2L1, GAS2L3, GAS7, GATAD2A, GATAD2B, GBE1, GBF1, GBP1, GBP4, GCAT, GCC2, GCDH, GCH1, GCKR, GCLC, GCM1,
GCN1, GCNA, GDA, GDAP2, GDF10, GDI2, GEM, GEMIN5, GFM1, GFPT1, GFPT2, GFUS, GGA1, GGA2, GGA3, GGNBP2, GGT7, GHDC, GHITM, GIGYF2, GIMAP7, GINS1, GINS3, GIT2, GJC2,
GK, GK5, GLB1L, GLB1L2, GLB1L3, GLCCI1, GLCE, GLG1, GLI1, GLI2, GLIS1, GLIS3, GLMN, GLRA1, GLS, GLUD1, GLYR1, GMDS, GMEB1, GMEB2, GMFG, GMPPB, GMPR2, GNAI3, GNAL,
GNB1L, GNB2, GNB4, GNB5, GNL3, GNPAT, GNPDA2, GNPTAB, GOLGA2, GOLGA3, GOLGA5, GOLM1, GOLM2, GOLPH3, GOLPH3L, GORASP1, GORASP2, GOT1, GPAT2, GPAT4, GPATCH2, GPATCH4, GPATCH8, GPBP1, GPBP1L1,
GPC5, GPC6, GPD1L, GPD2, GPI, GPM6B, GPN2, GPR107, GPR108, GPR137, GPR137B, GPR143, GPR153, GPR156, GPR158, GPR15LG, GPR161, GPR176, GPR179, GPR37L1, GPRC5B, GPRC5C, GPS2, GPSM2, GPSM3,
GPX7, GRAMD1B, GRAMD1C, GRAMD2B, GRAMD4, GRB14, GREB1, GRHPR, GRIA2, GRIA3, GRIA4, GRIK2, GRIK5, GRIN2B, GRIN2D, GRK2, GRK5, GRM1, GRM2, GRM8, GRN, GRSF1, GRWD1, GSAP, GSDMD,
GSDME, GSE1, GSG1, GSG1L, GSK3B, GSS, GSTZ1, GTF2A1, GTF2E1, GTF2E2, GTF2H3, GTF2H4, GTF2IRD1, GTF3C1, GTF3C3, GTF3C6, GTPBP1, GTPBP4, GTPBP8, GUCD1, GUCY2F, GUF1, GUK1, GYG1, GYG2,
GYS1, GZMA, GZMB, GZMM, H3-3B, HACD2, HACL1, HADHB, HAGH, HAGHL, HAMP, HAO2, HARS1, HAT1, HAUS2, HAUS8, HAX1, HCFC1, HCK, HCN1, HCRTR2, HCST, HDAC1, HDAC10, HDAC11,
HDAC4, HDAC5, HDAC8, HDAC9, HDGFL2, HDIP1, HDLBP, HEATR1, HEATR5A, HEATR5B, HEATR6, HECTD1, HECTD4, HELB, HELLS, HELQ, HELZ, HELZ2, HEMK1, HERC1, HERC2, HERC5, HERPUD2, HEXA, HEXD,
HFM1, HGF, HHAT, HHATL, HHIPL1, HHIPL2, HIBCH, HIF3A, HIP1, HIPK2, HIVEP1, HIVEP2, HIVEP3, HJURP, HK3, HKDC1, HLA-A, HLA-B, HLA-DMA, HLA-DMB, HLA-DOA, HLA-DPB1, HLA-DRB1, HLA-DRB5, HLA-E,
HLA-G, HLTF, HM13, HMCN1, HMGCR, HMGN3, HMGXB4, HNF4G, HNRNPA1L2, HNRNPA2B1, HNRNPC, HNRNPDL, HNRNPK, HNRNPL, HNRNPM, HNRNPR, HNRNPU, HNRNPUL1, HOXA3, HP1BP3, HPCAL1, HPS4, HR, HS1BP3, HSD17B10,
HSD17B11, HSD17B14, HSD17B4, HSF4, HSP90B1, HSPA12A, HSPA13, HSPA4, HSPA8, HSPA9, HSPBAP1, HSPD1, HSPG2, HTR7, HTRA2, HTRA4, HTT, HUNK, HUWE1, HVCN1, HYDIN, HYKK, HYOU1, IARS1, IARS2,
IBTK, ICA1, ICAM2, ICAM5, ICE1, ICE2, ICMT, ICOS, IDE, IDH1, IDH3G, IDNK, IDO1, IDO2, IFI27, IFI44L, IFIH1, IFITM2, IFRD1, IFRD2, IFT122, IFT54, IFT57, IFT88, IGDCC4,
IGF1R, IGF2BP1, IGF2R, IGFALS, IGFBP3, IGFL2, IGSF10, IGSF21, IGSF9B, IHO1, IKBKB, IKZF1, IKZF2, IKZF3, IKZF4, IL10RA, IL12RB1, IL12RB2, IL13RA1, IL13RA2, IL15, IL15RA, IL16, IL18, IL1B,
IL1R2, IL21R, IL2RB, IL31RA, IL32, IL3RA, IL4I1, IL4R, IL6R, IL7, IL9R, ILDR1, ILF3, ILKAP, IMPDH1, IMPDH2, IMPG2, INF2, ING4, INO80D, INPP1, INPP4A, INPP5A, INPP5B, INPP5F,
INPP5J, INPPL1, INSR, INTS1, INTS10, INTS11, INTS15, INTS2, INTS3, INTS5, INTS7, INTS8, INTS9, INVS, IPMK, IPO13, IPO4, IPO5, IPO7, IPO8, IPPK, IQCB1, IQCC, IQGAP1, IQGAP2,
IQGAP3, IQSEC2, IRAG2, IRAK2, IRAK3, IRF2, IRF3, IRF7, IRS1, ISM2, ISOC2, ITGA1, ITGA11, ITGA4, ITGA8, ITGA9, ITGAL, ITGAV, ITGAX, ITGB1BP2, ITGB2, ITGB3, ITGB4, ITGB5, ITGB7,
ITGBL1, ITIH3, ITIH4, ITIH5, ITIH6, ITK, ITM2C, ITPK1, ITPKB, ITPRID2, ITSN1, ITSN2, IVNS1ABP, IZUMO4, JAG1, JAK1, JAKMIP1, JAM2, JAM3, JARID2, JCAD, JHY, JMY, JPH4, KALRN
